Organism: Homo sapiens
Source: DisGeNET, all sources
Class: Pathologic Function

Score 0.3 or more (7):
NOS3, CAT, GHRH, IL17A, TGFA, TNF, ADIPOQ

Score 0.1 to 0.3 (15):
ADA ADRB2 ALOX5 NOS2 CCL2 VEGFA SGMS1 EPHB4 FSHR CFH CFI CD46 MYBPC3 PRKAG2 HELLPAR

Score below 0.1, mostly text-mined (4):
- ACE (angiotensin I converting enzyme)
- CYP11B2 (cytochrome P450 family 11 subfamily B member 2)
- HSPA1A (heat shock protein family A (Hsp70) member 1A)
- SCNN1A (sodium channel epithelial 1 subunit alpha)

Disease: Pulmonary Edema
UMLS: C0034063
